GcsR iModulon
Pseudomonas aeruginosa PAO1, iModulonDB, dataset precise364

Regulator: GcsR
Function: Glycine cleavage
Category: Amino Acid and Nucleotide Biosynthesis
Overlap with the known regulon: precision 100%, recall 100%
Method: independent component analysis of an RNA expression compendium
Expression variance explained: 0.22%

Member genes:
- gcvT2 (PA2442): glycine cleavage system protein T2 [Amino acid transport and metabolism]
- sdaA (PA2443): L-serine dehydratase [Amino acid transport and metabolism]
- glyA2 (PA2444): serine hydroxymethyltransferase [Amino acid transport and metabolism]
- gcvP2 (PA2445): glycine dehydrogenase [Amino acid transport and metabolism]
- gcvH2 (PA2446): glycine cleavage system protein H [Amino acid transport and metabolism]
